# PBMC-L3-Memory B Cell, Lambda Light Chain

Organism: Homo sapiens
Source: Enrichr library Azimuth 2023
Set type: marker genes of a cell type
Resource: https://azimuth.hubmapconsortium.org/

Genes (9):
- BLK (BLK proto-oncogene, Src family tyrosine kinase)
- COCH (cochlin)
- IGHA2 (immunoglobulin heavy constant alpha 2 (A2m marker))
- IGLC2 (immunoglobulin lambda constant 2)
- IGLC3 (immunoglobulin lambda constant 3 (Kern-Oz+ marker))
- LINC01781 (long independently transcribed non-coding RNA 1781)
- MS4A1 (membrane spanning 4-domains A1)
- TNFRSF13B (TNF receptor superfamily member 13B)
- TNFRSF13C (TNF receptor superfamily member 13C)
